Gene list: hsa-miR-3929
Species: Homo sapiens
Database: Harmonizome dataset TargetScan Predicted Nonconserved microRNA Targets
Link: http://www.targetscan.org/cgi-bin/targetscan/vert_70/targetscan.cgi?mirg=hsa-miR-3929
Set type: microRNA
Association: target gene-microRNA associations predicted using nonconserved miRNA seed sequences
Measurement: association by computational motif search

Genes (724):
XPO1, CFTR, STAG3, DSCAM, NMUR1, RPN1, LAMP3, KCNRG, ZDHHC11, UTP25, SLC22A13, VPS50, ETS2, EGFR, SLC39A8, CEP83, DSC1, PMAIP1, GFRA1, COQ5, TPH1, TSPYL4, YOD1, H2AC4, NDUFV3,
SPMIP8, GSTM3, WDR20, TOMM22, PMP2, KRTAP24-1, LPIN2, PRKAG1, DCD, RAB3IP, SEC24B, G2E3, HMCN1, BEX4, GNRHR, EIF4E3, CCDC174, CHMP5, PARK7, RFTN2, SGO1, SUCLG1, CYP11B1, PTER, ZBTB8A,
KRT75, LHCGR, NBPF3, ZNF799, B3GALT6, TMED9, TAF9, MED22, AUNIP, ATM, HOGA1, CAPN13, LEPR, DPH6, PAQR3, FPR3, PRCD, FNIP2, FMNL2, TBC1D20, BNIP5, CHAC2, TMPO, TRH, COL11A2,
WDR35, NRIP1, GRB10, SLC8A2, KCNMA1, C20orf173, MRPL16, PRXL2B, TYRP1, AMIGO3, NBPF15, ABCC1, GORASP2, LXN, PLAC4, MTHFD1, ACTR3, CNIH4, MACIR, SLC11A2, ARLN, ADGRG5, TMEM132D, PRR27, CDADC1,
TBC1D30, CCDC140, UCP3, TRIM32, YWHAB, NBPF11, SLC25A31, USP8, TNFSF10, TAF13, DDX31, NCOR1, CXCL9, NLRC5, GAPVD1, ZNF782, ACP3, SYNDIG1, KIR2DL4, POLE3, ELF1, SLC36A3, ZNF287, CKS1B, PRUNE1,
PDK3, RHOT1, SAPCD1, ACTR1A, BAG5, RNF6, GLOD4, PIP4K2B, ZNF530, ZCCHC3, PHF23, KALRN, ABCD3, KIR3DL2, IL10RB, MYT1, PRMT5, EPB41, GPR156, FAHD2A, FAHD2B, BEST1, DCAF13, DUS2, TMEM81,
RIBC1, AAR2, KCNJ10, ZNF182, DPH7, TMEM252, PGC, PELI2, DDX54, GUCY1A1, SPOPL, PCID2, KLRC2, SF3B3, CCDC3, CRIP3, CCDC112, CD200, HGS, QKI, SLC25A43, ZNF566, ALDH8A1, PCDH7, RNF114,
ARRDC2, KIR2DS4, RCL1, HECA, KLRC1, RBM14, RGN, DDX5, EFNA5, OGA, ARHGAP31, UQCR11, CA10, KRTAP2-4, GPN3, DST, SRRT, TBC1D24, THBS1, MINDY2, KNL1, IL13, ROCK2, PTPRQ, SCUBE2,
PPP6C, ZNF267, KIR2DS2, VPS13C, ADNP2, PAK6, NRM, CDCA7, CYP1A1, LYPD1, KIR2DS5, THUMPD1, DVL2, ZEB1, SGCD, TXNDC12, MINDY3, DAND5, MRPS6, FADS1, MTMR4, WBP2NL, SLC60A1, LOC100130357, RNF169,
CLHC1, WRN, LYPD5, POLI, ZNF641, CARHSP1, CNTD1, IGF2BP1, NEFM, PCDH10, ABCB10, SYNPO2, TNFRSF10C, TOGARAM1, TMX1, TSPYL6, ZNF77, PTPRCAP, PCGF5, LIG3, FAM86C1P, ZNF474, CDC73, ARL5A, KIR2DL3,
GLIS3, ACOT9, EIF2B3, BRCA1, C1orf141, MIA3, DPY19L2, SLC2A1, CRIM1, BEND2, RGS5, CNKSR3, COX7A2, PEX12, FAM124B, ZZEF1, PSMD1, C3orf38, SLC25A38, TTLL9, DROSHA, STX3, PARP11, MAP3K20, DARS2,
DUSP16, GINS1, PDE4DIP, CCDC68, ITGB3, MYOCD, CLN6, ZBTB6, MRE11, GJB7, SDAD1, EFS, USP14, NRP2, FYRD1, LVRN, TMEM170A, ZNF197, ZNF540, RNF8, CLSTN2, FAM86B1, RUFY3, RFX1, RPL10,
GRIA1, KRT10-AS1, POMC, PYCR3, LCP2, ATP11C, HS3ST3B1, ZKSCAN5, VAT1, NIPAL4, MBD4, MTHFSD, VAPB, THUMPD3, CAV2, TMEM132E-DT, C1orf216, CCNJL, PLIN3, C1orf116, MEP1A, SNCA, ASGR2, C9orf72, AURKAIP1,
AJAP1, SLC25A36, KRT5, PIK3CG, MTHFS, COL21A1, CLEC3A, SDCBP2, TTLL6, KRTAP4-11, EPB41L4A, CCDC170, C10orf88, MED13L, APLP2, SAP18, GPALPP1, PHACTR2, ZNF707, YAF2, SAMD4B, GOT2, AFDN, UNC119B, CRP,
KANK4, TDO2, CCR5, CDC42SE2, FAM162A, TLR4, C16orf54, ORC6, PIK3AP1, ATPAF2, SCN2A, DEDD, PTBP3, GSKIP, ST20-MTHFS, GLCE, SH3D19, TRAK1, LRTOMT, KRTAP4-8, ASB16, PPP4R3A, LINC02872, AKAP8, GOLT1B,
GPER1, KIAA1328, PGS1, PRR15, SERPINE2, PCLO, ASB4, FCRL5, ATP6V1F, PPM1A, EGF, PRMT3, CRACR2A, C2orf69, FASTKD2, NOMO1, PRKCH, ADH1C, NOMO3, NDRG3, MAPK7, PPP4R3B, FAM149B1, SERP1, ZNF235,
SLC25A13, WEE1, GJB2, TDRKH, LINC01465, CPXM2, ARHGEF9, S100A7A, SKA3, SKA2, GDAP2, PIK3R5, PLXNA4, FAN1, SOBP, RRAS2, ASXL2, TOP2A, TMEM242, RPRD2, ST8SIA2, C10orf105, SNAPC3, ATP8B4, SGPL1,
ATP8B2, POLR3F, ERCC8, ZNF621, CLTCL1, NSL1, SLTM, ZNF135, GFRA4, DCAF16, EIF3L, UMOD, DCTN5, GAB2, IGFBP4, ADAMTS19, POGZ, POGLUT3, PSMD4, CRNKL1, SLC25A27, CRELD1, TMTC2, GLUL, C4orf46,
ORC2, UTP3, AGO4, NECAB3, CNOT1, LYRM2, RELB, C16orf46, MRPS26, RPRD1B, KDM2B, MLXIP, EIF5A2, ZFP1, IDE, NDUFAF5, SLC12A7, CHRNA6, ZRANB2, KCNJ8, GNPNAT1, C3orf22, ZIC5, OXCT1, HEPHL1,
SHROOM1, MB21D2, TSPAN13, CD300C, ADGRG2, BMP8B, SPRING1, PAIP2B, MMP24, NKTR, BCL11B, SNF8, PRR5, PDGFD, JPT2, IL17RB, NUCKS1, PEDS1, CASP10, HPGDS, GPI, GPR15LG, PCYT1B, KIAA1210, ARFGEF2,
SCN3A, CMPK2, INA, APBB2, CDH5, SLC35B3, UHMK1, AGPAT4, ARHGEF26, STEAP2, THRB, CABLES2, KAAG1, LCE1B, STRAP, TBC1D1, ZNF710, NLRP12, CEP41, CSH2, LANCL2, GLYATL1, ATP11AUN, CD2BP2, RIMS1,
TSR1, TRIM56, ZNF439, EFCAB5, APLNR, XPNPEP2, SLC36A4, RNF13, CFL2, DIP2B, HP, TCTN3, USH1C, UHRF1, MAU2, GGA1, ERCC4, SRC, SUDS3, KCNG4, RRP36, HPR, PPIL3, LAD1, PTAR1,
RWDD2B, PLS1, SLCO2B1, PPM1H, NXN, PGM3, ANGPTL7, DYNC2I1, CSTF1, SHROOM2, HACE1, ATXN3, YWHAG, SPAST, TNFSF4, SPIN3, ABCC5, SLC24A1, NFATC4, ACAD10, USP9Y, ZNF483, AFG3L2, RBL1, FBXL12,
ZNF200, FCAMR, S1PR3, GP2, EIF4A1, KDM4C, LTBP2, KIAA1549L, SUCLG2, IFRD2, YPEL5, SYT6, SEC14L5, DYNLL1, ZNF33B, TGS1, ABI1, ADCY3, ZNF277, AIMP1, YIPF6, MSH3, FOXE1, CCDC152, TAOK1,
BMX, IL5RA, RBFOX2, POTEF, MFAP3, SSTR3, GIMAP6, GABRA4, APLF, UBR3, ADH1B, ZNF470, RAP2B, FZD7, NEK2, PURG, LARP1B, MAP7D3, PABPC1L, RAVER2, PCTP, SRRM4, PRKAG3, CTF1, ADAMTSL5,
ZFYVE26, PLA2G12B, CDKN2B, PDP2, ZNF669, GREM2, ZNF814, POLE, NOL4, ATP10B, ZNF493, YY2, MCFD2, FKBP5, DLX4, FKBP11, TBC1D4, DPPA5, ADH6, GID8, MPP2, NR2C1, DENND2D, APEH, PABIR3,
PIGR, ADH1A, SEPSECS, SRP68, A1CF, DTWD1, MBOAT7, TIPARP, BTN3A3, AMOTL2, CD93, CXCR2, WDR7, COL4A2, APRT, FIBIN, DLG2, ZNF627, MSL3, CREBL2, GTF3C1, PLAUR, ILDR1, HIF3A, ZNF708,
HAP1, SKAP1, NOL8, CRAMP1, TMEM200B, ZNF154, GNAL, MTHFR, TBC1D8B, DMRTB1, KLHL30, WSB2, PHLDA1, COL14A1, YEATS2, ZNF831, TIMMDC1, LONRF3, AMMECR1L, OPA1, UBE2O, IL27, TEDC2, SNX17, ZNF649,
TTLL4, ADAMTS5, SIGLEC11, CHRNE, FUT8, TNFRSF10B, CD84, SMAP2, ARFIP2, RBP1, ZXDA, GABRP, NOMO2, CKLF-CMTM1, CMTM1, FCGR2C, SLC27A1, SAMD7, BCL2L14, GREB1, SCN1B, LIG4, DEGS1, SLMAP
